GO term: positive regulation of protein localization to nucleus
Species: Bos taurus
Database: Gene Ontology annotations
Description: Any process that activates or increases the frequency, rate or extent of protein localization to nucleus.
Identifier: GO:1900182
Synonyms: activation of protein localization in nucleus; positive regulation of protein localisation to nucleus; positive regulation of protein localization in cell nucleus; positive regulation of protein localization in nucleus; up regulation of protein localisation to nucleus; up regulation of protein localization in cell nucleus
Parent terms: is a regulation of protein localization to nucleus; is a positive regulation of protein localization
Regulates: positively regulates protein localization to nucleus
Child terms with annotated genes: positive regulation of protein import into nucleus (23); positive regulation of protein localization to nucleolus (3); positive regulation of protein localization to Cajal body (2)
Aspect: biological process
Evidence codes: IEA electronic annotation; ISS sequence or structural similarity

Genes annotated directly (4):
- BMP4 (bone morphogenetic protein 4): acts upstream of positive effect, ISS
- EDN1 (endothelin 1): involved in, ISS; IEA
- LIMK2 (LIM domain kinase 2): involved in, IEA; ISS
- SESN2 (sestrin 2): involved in, ISS

Genes annotated directly: involved in, IEA (14):
YAP1, PARK7, PPP3CB, TGFB1, PARP9, NGFR, TFRC, AKT1, CREBBP, TESK1, CDK5RAP3, DTX3L, IPO7, TYK2

Further genes annotated to more specific terms (26):
- BAG3 (BAG cochaperone 3)
- CDH1 (cadherin 1)
- CHP2 (calcineurin like EF-hand protein 2)
- ECT2 (epithelial cell transforming 2)
- EFCAB7 (EF-hand calcium binding domain 7)
- EP300 (E1A binding protein p300)
- HCLS1 (hematopoietic cell-specific Lyn substrate 1)
- HDAC3 (histone deacetylase 3)
- JUP (junction plakoglobin)
- LARP7 (La ribonucleoprotein 7, transcriptional regulator)
- LEP (leptin)
- MCRS1 (microspherule protein 1)
- MEPCE (methylphosphate capping enzyme)
- NMD3 (NMD3 ribosome export adaptor)
- PIK3R1 (phosphoinositide-3-kinase regulatory subunit 1)
- PIK3R2 (phosphoinositide-3-kinase regulatory subunit 2)
- PRKCD (protein kinase C delta)
- PRKD1 (protein kinase D1)
- PTPN22 (protein tyrosine phosphatase non-receptor type 22)
- RBM22 (RNA binding motif protein 22)
- TARDBP (TAR DNA binding protein)
- TERT (telomerase reverse transcriptase)
- TPR (translocated promoter region, nuclear basket protein)
- TRIM28 (tripartite motif containing 28)
- ZC3H12A (zinc finger CCCH-type containing 12A)
- ZPR1 (ZPR1 zinc finger)
